Rnf19a (ring finger protein 19A)
Mus musculus, RegNetwork

Targets (6):
Sufu, Ncoa3, Vcp, Ube2l3, Sod1, Pias1
